Organism: Macaca mulatta
Source: Gene Ontology annotations
Aspect: biological process
Evidence codes: IEA electronic annotation

Genes annotated directly: involved in, IEA (5):
ABCA7 APOE CHRNA7 FKBP1A PICALM

Further genes annotated to more specific terms (30):
RTN3, LYN, RTN1, ROCK1, AGER, EFNA1, TMED10, PIN1, DYRK1A, RTN2, BIN1, IFNGR1, SORL1, RECK, CASP3, GSAP, CLU, PRNP, TNF, EFNA3, RTN4, GGA3, ABCG1, ROCK2, EPHA4,
SLC2A13, ADAM10, IGF1, IFNG, GDPD5

GO term: regulation of amyloid precursor protein catabolic process
Any process that modulates the frequency, rate or extent of amyloid precursor protein catabolic process.
Identifier: GO:1902991
Synonyms: regulation of amyloid precursor protein breakdown; regulation of amyloid precursor protein catabolism; regulation of amyloid precursor protein degradation; regulation of APP catabolic process; regulation of APP catabolism
Parent terms: is a regulation of protein metabolic process
Regulates: regulates amyloid precursor protein catabolic process
Child terms with annotated genes: regulation of amyloid-beta formation (30); negative regulation of amyloid precursor protein catabolic process (16); positive regulation of amyloid precursor protein catabolic process (17)
